Organism: Homo sapiens
Source: Probes & Drugs

Targets (6):
- PLAU (plasminogen activator, urokinase): biochemical pActivity 7.31
- KLKB1 (kallikrein B1): biochemical pActivity 6.36
- PRSS1 (serine protease 1): biochemical pActivity 7.38
- PLAT (plasminogen activator, tissue type): biochemical pActivity 5.74
- PLG (plasminogen): biochemical pActivity 6.12
- F2 (coagulation factor II, thrombin): biochemical pActivity 5.3

Compound: PD007941
